# GO0035914 skeletal muscle cell differentiation

Organism: Mus musculus
Source: miEAA, miRWalk GO mature

microRNAs (6):
mmu-miR-15a-5p, mmu-miR-16-5p, mmu-miR-181a-5p, mmu-miR-19b-3p, mmu-miR-30e-5p, mmu-miR-7b-5p
